PD089650
Homo sapiens, Probes & Drugs

Targets (9):
- CHRNA3 (cholinergic receptor nicotinic alpha 3 subunit): cellular pActivity 8.92
- CHRNA1 (cholinergic receptor nicotinic alpha 1 subunit): cellular pActivity 7.8
- CHRND (cholinergic receptor nicotinic delta subunit): cellular pActivity 7.8
- CHRNA4 (cholinergic receptor nicotinic alpha 4 subunit): cellular pActivity 7.8
- CHRNB1 (cholinergic receptor nicotinic beta 1 subunit): cellular pActivity 7.8
- CHRNG (cholinergic receptor nicotinic gamma subunit): cellular pActivity 7.8
- CHRNB4 (cholinergic receptor nicotinic beta 4 subunit): cellular pActivity 7.8
- SLC6A2 (solute carrier family 6 member 2): cellular pActivity 5.8
- SLC6A3 (solute carrier family 6 member 3): cellular pActivity 5.22
